Organism: Homo sapiens
Source: Orphanet rare diseases and associated genes

Associated genes (1):
- TPP2 (tripeptidyl peptidase 2): disease-causing germline mutation(s) (loss of function), PMID:25414442

Disease: Autoimmune hemolytic anemia-autoimmune thrombocytopenia-primary immunodeficiency syndrome due to TPP2 deficiency
A rare genetic immune disease characterized by infantile or childhood onset of combined immunodeficiency with recurrent viral, bacterial, and fungal infections, severe autoimmunity mainly manifesting as antibody-mediated destruction of red blood cells, platelets, and neutrophils, and mild to moderate developmental delay. Laboratory findings include decreased circulating T-, B-, and natural killer cells, and hypergammaglobulinemia.
Identifier: ORPHA:444463
Parent terms: is a Immunodeficiency syndrome with autoimmunity; is a Systemic autoimmune disease; is a Rare pediatric systemic disease
